Paroxysmal dystonic choreathetosis with episodic ataxia and spasticity
Homo sapiens, Orphanet rare diseases and associated genes

A rare, genetic, paroxysmal dystonia disorder characterized by childhood to adolescent-onset of episodic paroxysmal choreoathetosis, triggered mainly by sudden movements, prolonged exercise, anxiety and emotional stress, in association with progressive spastic paraparesis (onest in adulthood), gait ataxia, mild to moderate cognitive impairment, and/or epileptic seizures. Episodes typically last from a few minutes to hours, have a variable frequency (daily to yearly), and are relieved by rest. Frequency of episodes tends to decrease with age.

Identifier: ORPHA:53583
Parent terms: is a Paroxysmal dystonia

Associated genes (1):
- SLC2A1 (solute carrier family 2 member 1): disease-causing germline mutation(s), PMID:21832227
